Transcription factor: ZNF41 (zinc finger protein 41)
Species: Homo sapiens
Database: ChEA3 tissue library, adipose
Content: genes co-expressed with the factor in samples of this tissue

Co-expressed genes (300):
KRIT1, RPS6KB1, NSD3, ZNF354C, STAM2, ICE1, SLK, SEC24B, POLK, PIK3C2A, ZNF175, ZNF614, ZNF623, CDC27, AKAP11, TTC21B, DZIP3, TPR, SMAD5, ANKIB1, ZNF197, MCPH1, MLH3, ZNF549, ZMYM4,
TRAF6, GOLGA4, BCLAF1, THAP6, ZNF737, PHF20L1, ZNF615, ZNF708, CCSER2, ZNF134, KIDINS220, ZMYM5, SMC3, DICER1, GCC2, EDRF1, RNMT, ZNF507, BDP1, NIN, APPBP2, LIN54, ZNF107, TOPBP1, ZNF780B,
TTC3, ZNF136, ZDBF2, TOGARAM1, ZNF12, USP13, NPAT, MLLT10, CAMSAP2, MPHOSPH9, RBAK, CHM, QSER1, ZNF776, SAMD8, XRN1, FRS2, XPO4, MIA3, PRDM4, ELK4, ZKSCAN8, TMEM161B, PGGT1B, CEP290,
SENP6, CEP135, BRAF, PUS10, ZNF621, ZNF75D, UTP14C, PCM1, TEAD1, ZNF33A, RAD50, ZC3H11A, RFC1, ZNF626, TMF1, CCDC91, ZNF24, ZNF649, ATG2B, CD2AP, ITCH, SETD7, ZNF292, RELCH, RB1CC1,
CUBN, ZNF280D, HCFC2, PKN2, ARHGAP21, CCDC186, LATS1, ATF2, ZNF417, CTD-2245F17.3, SYNJ2BP, GOLGB1, BRWD3, KANSL1L, ZNF141, PRKD3, CLASP2, ZNF195, PIKFYVE, LRP6, ZNF81, PHF3, AHCTF1, ASXL2, ZNF486,
MIS18BP1, RAB3GAP2, ZNF605, DPP8, TYW5, PEX1, MTREX, CILK1, DGKE, PIAS1, TRIP11, MED14, ZNF529, ZBTB24, SRFBP1, ZNF677, ATP6V1C1, ZNF701, SLFN5, USP45, TAF2, ZBTB44, NR2C2, PLCB1, GIGYF2,
DIS3, TMOD3, SMARCAD1, CDC42BPA, PIBF1, BRAP, ZFP3, HAUS6, USP47, ZZZ3, KLF3, SMC5, CLOCK, YTHDC2, ZDHHC21, ZNF441, CDC73, CEP120, RMP64, NCOA7, ACBD5, ZNF555, SETX, APPL1, MINDY2,
ZBTB1, CCNT1, ITSN2, ZNF587, ZNF841, DIAPH2, PPHLN1, MAP3K2, MKLN1, SOCS4, GTPBP10, OTUD4, DCAF17, CUL5, VPS13A, VEZT, YIPF6, G2E3, TAB3, USF3, DNAJB14, SCAF11, TMED8, SPOPL, BTBD7,
YES1, SP1, SS18, FNDC3A, ZBTB33, PALS1, PDS5A, WRN, SLC30A4, ZNF595, THUMPD3, PLEKHM3, GPATCH2L, ZNF790, CLINT1, SPAST, FHIP2A, INTS2, THUMPD1, PPIP5K2, KIF3A, VIRMA, MFAP3, PALB2, JMY,
ZNF532, NEK1, TRDMT1, ZNF84, CREB1, KLHL28, TRMT5, TMEM106B, FOXJ3, RALGAPB, UBE4A, ZNF655, INPP4B, SCRN3, FAM149B1, RSF1, NVL, ZBTB11, ZNF611, RIMOC1, ZNF148, UBE3A, CEP162, TGS1, PPP6R3,
BTBD8, PTAR1, ZBTB35, MCM9, TTF2, TTC17, DDX46, SPG11, MTNAP1, AVL9, ATE1, ZCCHC7, ZNF350, PWWP2A, MAML2, AQR, CLCN3, SYNJ1, ZC3H12C, LRRC58, FIGN, RP11-33B1.1, TASOR, STAG1, XIAP,
ZBTB38, DIP2B, LTN1, SLC26A2, GPATCH1, RP11-1023L17.1, ESYT2, ERCC6L2, TRIM44, MYSM1, CFAP44, WASHC4, GPATCH8, STRN, ZNF184, BBX, ANKRD26, EXOC8, UBR3, ZBTB41, ASB7, ZNF525, ZNF644, EPC1, ZFR
